Pathway: FGFR4 ligand binding and activation
Species: Rattus norvegicus
Database: Reactome, Enrichment Map gene sets
Identifier: 10184883
Note: members projected from human orthologs

Genes (14):
Fgf1, Fgf16, Fgf17, Fgf18, Fgf19, Fgf2, Fgf20, Fgf23, Fgf4, Fgf6, Fgf8, Fgf9, Fgfr4, Klb
